Organism: Mus musculus
Source: miEAA, miRPathDB GO Biological process mature

microRNAs (10):
- mmu-miR-186-5p
- mmu-miR-532-5p
- mmu-miR-206-3p
- mmu-miR-713
- mmu-miR-7085-3p
- mmu-miR-369-5p
- mmu-miR-3080-3p
- mmu-miR-1932
- mmu-miR-100-3p
- mmu-miR-450a-5p

microRNA set: heterocycle metabolic process
